Organism: Saccharomyces cerevisiae S288C
Source: Saccharomyces Genome Database phenotype annotations

Genes whose perturbation gives this phenotype (1):
- GAP1 (amino acid permease GAP1): activation, classical genetics PMID:16885415

Phenotype: small molecule transport: increased (L-citrulline)
Parent terms: is a small molecule transport: increased
